Organism: Homo sapiens
Source: miEAA, miRTarBase mature

microRNAs (14):
hsa-let-7b-5p, hsa-miR-320c, hsa-miR-302b-5p, hsa-miR-4662b, hsa-miR-3658, hsa-miR-4426, hsa-miR-4647, hsa-miR-4297, hsa-miR-26a-5p, hsa-miR-21-5p, hsa-miR-302d-5p, hsa-miR-1248, hsa-miR-5581-5p, hsa-miR-218-5p

microRNA set: SCRN1
